Gene list: GRAVES DISEASE
Species: Homo sapiens
Database: Enrichr library GWAS Catalog 2025
Set type: genes mapped to variants associated with a trait
Resource: https://www.ebi.ac.uk/gwas

Genes (31):
ABO, BACH2, C1QTNF6, CCN4, CCR6, CD28, CEP43, CHRNA9, CTLA4, FCRL3, GPR174, HLA-B, HLA-C, HLA-DPB1, IL2RA, ITGAM, ITM2A, LPP, MAP3K7, MMEL1, MUC21, PRICKLE1, PTPN22, RAC2, RHOH,
RNASET2, SLA, SLAMF6, TG, TRIB2, TSHR
